# decreased pigmentation in the eye

Organism: Xenopus tropicalis
Source: Xenbase phenotype annotations

Decreased or loss of pigmentation of eye.

Genes whose perturbation gives this phenotype (4):
- magoh (mago homolog, exon junction complex subunit): morpholino injection PMID:14745953
- angptl4 (angiopoietin like 4): morpholino injection PMID:29017031
- tyr (tyrosinase): CRISPR PMID:32887910; CRISPR PMID:24401372
- hps6 (HPS6, biogenesis of lysosomal organelles complex 2 subunit 3): TALEN PMID:27595926

Identifier: XPO:0141343
Synonyms: eye hypopigmentation; loss of pigment in the eye
